Organism: Danio rerio
Source: Gene Ontology annotations
Aspect: molecular function
Evidence codes: IBA biological aspect of ancestor; IEA electronic annotation

Genes annotated directly (1):
- gnpda2: enables, IEA; IBA

GO term: glucosamine-6-phosphate deaminase activity
Catalysis of the reaction: D-glucosamine 6-phosphate + H2O = beta-D-fructose 6-phosphate + NH4.
Identifier: GO:0004342
Parent terms: is a deaminase activity
